Organism: Homo sapiens
Source: Enrichr library Jensen TISSUES (part 3 of 3)
Set type: genes or proteins expressed in a tissue or cell type
Resource: http://tissues.jensenlab.org/

Genes, continued:
RAB34, IGLL1, TMA7, PPFIBP1, CEL, PRDX2, SRPRA, RHOA, GPX3, NAPG, PPP2R5B, SPAST, TPRN, SYPL1, MUC5B, DDT, ACSS3, CA2, ESAM, HSD11B2, CKS2, TBC1D8B, KDSR, ADH1A, H4C1,
ZNF583, PCDH1, STK11IP, DNM3, C8orf33, AIMP2, PSMD3, KANK4, FERMT3, LMCD1, GPX4, F12, D2HGDH, NPEPL1, IGFBP5, MAP3K20, H2AC8, SRP72, FKBP1B, SMIM24, OBSL1, SHPRH, CRYM, ARHGAP18, MYLK,
FBXL20, CYRIA, PAGR1, UGT3A1, GNB3, ST6GALNAC1, MRPL10, MAOA, SERPINF2, NUP62, CEP44, ITGB8, PGP, CERT1, CHD5, FGFBP3, CDC40, AKR1C2, MCTS1, TFEB, MORC2, ALG9, RARRES2, PARD6B, NECTIN2,
NIN, MSMO1, VWA5A, TYK2, ADH4, RAC2, RPS27, GATAD2A, CD63, ATP5F1B, LOC101060440, SOX11, HNRNPA3, UBE2M, VPS29, TNPO1, SLC5A6, RPL13, SLC22A23, POTEH, NFXL1, GIMAP6, TTC3, PROSER2, HUS1,
PDCD5, AUH, FBLN2, NANS, NCAM2, PLPP3, SENP3, DERA, GUCA2A, CPA1, CRNKL1, RPL10A, SDC1, PTTG1IP, SNW1, USP6NL, PPP4C, B3GAT3, ACY3, CIAO2A, DDX24, CDC42EP4, RGS6, FTH1, AIMP1,
SHQ1, H3C2, BLVRB, ANGPTL6, COPS5, SERPINE1, RGPD1, RHOU, A1BG, TMX4, S100A11, DEK, ZNRD2, CENPF, EPHX1, ATP5IF1, MPPED2, RGN, TNNI3, DNAH12, AGT, SDE2, KIF5A, ATP5MC3, PLSCR3,
ZSCAN20, LUC7L3, BLOC1S6, POFUT2, USP40, AKR7A2, NDRG2, NRM, PRKRIP1, INHBB, PPP1R8, PIGU, MRPS21, SKP1, LMOD1, EXOSC3, HMGN5, SCARA5, COMMD9, ADCY2, LRBA, WASF2, UTP14C, VPS37A, COL5A1,
NCBP1, FABP6, C8B, CCDC50, TSLIG3A, HMHB1, SLC6A19, DYNC1I2, TJAP1, FKBP8, ATP5MJ, CTSB, H4C16, GABARAPL2, RP2, SLC5A12, HSPBP1, ZC3H4, RPL28, AKAP1, NUDT14, RPS4Y2, UBAP2, RRAS2, ME1,
MRPL13, GNG2, GNAT3, MUSK, UQCC1, SNF8, ELK3, SRR, GXYLT1, SLC5A9, ERBB3, SRSF6, ECM1, TFRC, UBR4, SSPN, PA2G4, RBBP9, ZNF624, SNRNP70, CLEC4M, GOLGA7, SCCPDH, PFAS, RHOBTB2,
PLA2G12B, CSNK1G1, ZNF708, STS, RPL7, DDAH1, PSMB6, INPP1, PAICS, AP1S1, P2RX4, FSIP2, GPD2, DSG2, ANKEF1, TBR1, ROCK2, DNAJC2, RNH1, GNAQ, CAMKMT, MPV17, IZUMO4, PBDC1, TEAD2,
GSX2, CCDC182, TAP1, F8, TGFBI, RTL8B, API5, KRTCAP2, PABPC5, MYH3, BCL7C, KLC3, COL6A3, GMDS, INF2, BASP1, HMMR, AIG1, CCT2, STXBP3, SMAD5, OR2AE1, DOLPP1, CCDC32, ZNF430,
TNIK, BSDC1, HACD3, PGRMC1, TOMM5, MFSD1, USH2A, ATP5PD, KLC4, AZU1, CASP7, OSBPL1A, AK1, AAK1, CSH1, SNRNP200, PSMB5, UTP14A, TXNRD1, METTL13, FUBP1, DIP2C, PIP, NKX2-3, VAPA,
PKN3, RPS6KA1, CCDC93, ZNF714, MYO9B, ZNF426, STXBP4, NIFK, TUBB3, ARL8A, PYGL, METTL16, TIMP1, TXNDC5, ADA2, CIB1, PRORP, CDKAL1, ZNF284, MAP1LC3B2, NPM1, SEPTIN11, NDUFS8, ZEB1, ANKHD1,
RUVBL1, S100A4, AFM, BAX, MIX23, KANK1, TAB2, ERICH3, ADGRG6, ALG13, PNKD, NAA38, CD74, NFIC, ERP27, MRPS25, ARVCF, CLIP2, ZNF585A, COPS7B, RNF7, PEBP1, SMU1, RASSF2, ZNF18,
ALG10B, DCPS, PRMT1, DKC1, NME1, NRIP1, PRPF38B, HOXD1, NKX3-1, NUP50, KRT36, SP100, CYP27A1, NEFH, GSTA2, RCSD1, COPS2, RPL24, ADH5, EPSTI1, NF1, PGAP1, AK3, ZNF616, MYADM,
NOS1AP, BMI1, L2HGDH, ZNF565, PGM3, GNL1, ANAPC10, SRSF12, MED29, MYBPC1, ACSL6, POR, P3H1, TLE1, CYP2J2, HGS, IFNLR1, COG5, HTRA2, IER3IP1, GSTA5, BPNT2, GBA1, MICU3, BRAT1,
TRAF6, ANK3, MARK2, MPHOSPH6, A1CF, FANCG, KRT9, PTCD3, TF, MCAM, RHOT2, PLXNC1, CHKA, M6PR, TMEM131, NUDT11, FRMD4A, NCOR1, COMMD5, DIXDC1, WASHC2A, LDB3, CHMP2B, NLN, APOBEC3F,
LYPLA1, CUTC, SGCD, SPTLC1, HNRNPH1, HPCAL1, PBX2, EXOC3L1, PTPRE, RFC3, ST8SIA6, PPP1R14A, PDZD11, FAM91A1, ANKFY1, CPPED1, TARS1, ACSS2, RELA, ARPC1A, RABIF, PLD1, SMC4, TJP2, TADA3,
PANK2, BCAR3, CNIH4, GLUD2, TTC21B, TXLNA, IMPDH2, TNC, RBMXL3, ARAP3, PTPN12, CSH2, COL18A1, ZNF439, MRPS6, SEC61A1, DCAF8, CHD1L, MRPS34, ANO10, MTX1, RHOQ, C11orf58, EIF5A, CTRC,
MID1, HOXD3, DHX40, FUT8, LBP, MYLK3, ANXA7, LEPR, ACAT1, PCDHAC2, NOMO3, PTK6, COL3A1, RCN1, PTGES3, AKR1A1, PIGK, CAT, ARMC10, DRAP1, CHRM3, DUSP3, TSPAN3, RSPH10B, SPG7,
PFKFB1, TCEA1, SSRP1, KRT23, MYO5C, GABRP, SEC24D, RAB3GAP2, EGLN1, SIX5, INSR, FAM32A, QRFPR, ARHGEF17, LPCAT3, CUL5, PDPR, UROS, ITPKA, C1S, VASN, PSMA5, FLNA, H3C3, STIP1,
LSAMP, FOLR2, AKAP7, LGALSL, EBP, PRMT8, DNAJC19, CCDC12, XRCC5, DCTN1, PIGT, GNAI2, NFS1, NRP1, SVIL, PLAA, SLC35F6, CCZ1, APBA1, TLN1, SPTBN4, DNMT3A, PRR12, RTRAF, L1CAM,
PEX5, RARRES1, TUBA3E, AIF1, ZNF638, PPP2CA, FRMPD3, VPS26A, SRSF1, PPM1F, ZNF267, LIMCH1, PEX6, TONSL, MEPCE, ARHGEF18, ATP6V1H, CAP2, PLS1, MTMR3, SLC39A11, CRACD, RGS5, LDHA, RMND1,
DENR, PTGES, MPI, CIRSR, NUP35, SIRT3, ICAM1, CPNE6, ALLC, TAPBP, DOK3, SNTB2, GGT1, VPS36, NNMT, MRPS7, MOB2, GDI2, RAVER1, NDUFB7, RPS6, ENO3, CTSL, NOL10, KMT2A,
ZC2HC1A, ANXA6, SMYD4, SWAP70, HLA-DQA2, ABCB10, COL9A1, VPS41, ATP8B1, HRAS, CDKN1C, CCDC73, PFDN4, STRN, ZC3H18, SACM1L, HLA-DQA1, TUBB8, HNRNPH3, HRNR, FOXQ1, CLIC1, TBCA, SOWAHA, ITGB7,
CTTNBP2, TRIM2, ILKAP, LGALS1, GIGYF2, CHP1, NAP1L4, IQGAP1, CLPB, TOM1, EIF5B, PPCS, POLD3, RPL29, SIPA1L1, ANTXR2, KREMEN1, ZEB2, BCHE, CYBC1, MRPL44, ZPR1, TMEM205, CLDN4, RNF145,
HBD, MAN1A1, TRIP13, AFAP1L2, CDK20, ANGPTL2, SDF2L1, ARL11, LNPK, ADD3, SLC2A1, GTF3C5, ANP32E, RBM34, STEEP1, SLAIN1, WIPF2, SNRPC, ATP5F1E, MX2, FGF16, CHD2, JAM2, AGO4, EEF2K,
RAB21, KIAA1328, RENBP, PVR, TTC28, UBE2L3, HMOX2, NAGA, FAM114A1, ALG1, VPS53, NUTF2, COX7A2L, PSMA1, TMSB10, PYCR1, THADA, DDI2, ATP6V1E1, PLSCR1, PRKCQ, RB1CC1, PACSIN2, PDE4DIP, TRAFD1,
ZNF680, DDC, NUDC, IGFBP3, AHDC1, IQSEC2, TSC2, APOC1, LAGE3, ACACA, USP15, MCFD2, BPIFB3, OSBP, RAB12, UBTF, FAHD2A, ORC4, SNX33, INPPL1, RAP2B, CCDC180, MYH14, ZNF148, NUDT12,
DBNL, RAB10, ATP9A, TSPAN2, YTHDC1, FARP1, MERTK, CLGN, RAB11FIP1, CAMK2D, JAKMIP2, MEIG1, CLDN1, MBNL2, FLOT2, RASSF4, ITCH, KLK11, CDC23, H4C2, XAGE1B, MT-ND3, ZFP2, SULT1B1, PGM2,
PCDH8, SDC2, CWC22, WFS1, LLGL1, PHYH, FHL1, BKGD, SMARCAD1, WARS1, USP14, THOC2, CCDC22, H2AC7, F13B, HEPH, RANBP6, ZFC3H1, CDIPT, ATP6V1G1, ZNF22, EMC10, DSC3, HSD17B11, HEXIM1,
HAVCR2, XPNPEP3, ASMTL, GBP5, RAB6A, EEA1, BCAM, COL5A2, NUP93, TUBA1B, GNA11, THSD4, ARHGEF38, MRPS10, COMMD4, ACTN4, RAB3GAP1, KRT10, MNAT1, TBC1D10B, MIA3, MUC2, HADHA, TSLIG3B, STXBP2,
COX4I2, LANCL2, GMPR2, RAB4BP, OCLN, SPART, ACTG1, EIF5A2, DKK3, NECAP1, HOGA1, RTF1, CGB7, VIM, SYNGR2, HSPA1A, SH2D4A, DCK, TMBIM1, TPI1, ZNF557, PGK1, DEGS1, DVL3, SPPL2A,
MOB3A, TRIO, VAMP3, RPL31, GNAT2, MCEE, PUM2, C1orf50, FHOD1, ALDH3B2, EPS8, CBX3, HSP90B1, TUBGCP3, PPP1R12A, MSRB3, GET3, POLR2H, OTUB1, HSD17B4, GSKIP, FABP2, AP1M1, RETREG2, SDHA,
SELENOI, DYNLT3, MIPEP, ALOX15, XIRP2, HABP2, ARPP19, C8A, IPO7, EMC8, BRD2, VARS1, VEZF1, AEBP1, LANCL3, C6orf132, KBTBD11, FLT1, ERLIN2, SHFL, EEF1A2, SPTAN1, SYNCRIP, C19orf53, MXRA7,
EPHA2, MTCH1, SORT1, ZNF568, ZNF501, SAMM50, CPVL, HDDC2, MICOS13, SEH1L, SORD, LGALS3BP, SNRPF, PRDM1, PLCXD3, ECPAS, EIF4E2, G6PC3, ZHX3, INTS1, BMP2K, SESTD1, LYRM4, STAM, WDR6,
OTOF, CISD2, NUDCD2, MGST1, PPBP, CHCHD5, ARHGEF16, NPLOC4, CAPN2, PIPOX, MVP, TWSG1, SLC9A2, UROD, RGS4, POTEG, RPL19, EPS15L1, NOC3L, DNPH1, CCK, ASH1L, DBX1, RAB2B, PSMD5,
ALS2, ST6GAL1, HINT1, USP16, PPP4R3B, PSAP, PALD1, CHID1, FBN2, CIC, ACSS1, TBC1D31, SNX30, PIP5K1A, TCP10L3, PCYT1A, EIF2AK2, SH3GL2, PRR15, RBM7, AKR1C1, GSK3A, SQOR, PADI2, CFAP58,
AARS1, OSBPL8, NOVA1, SEMA6A, NDUFB9, PLS3, ERI3, HSPA5, PITRM1, CDKL3, FZD1, INTS9, RBPMS, RPLP1, RIPK1, IL4I1, SLC25A12, MTRF1L, DDX49, PHF5A, C1orf116, GFAP, PALM, VPS8, PTPN23,
MICAL3, ATP5MF, AP2A2, HMOX1, CPT1B, PSMC1, GC, APPL2, LSM12, MAP2, CERS6, SMDT1, DENND4C, SCAND3, AHSG, DEFA1, OPCML, ICMT, CWC27, ARMC1, GSTA3, KRT1, CYP2S1, CLMP, SPIN3,
MAOB, H2BC8, FCGBP, PTGFRN, TOR2A, TWF1, UBFD1, RPS4Y1, ENPP2, GNA14, RGPD5, DBI, JPT1, GIMAP8, SPACA9, ITGB5, SERF2, MCM9, MYO1B, COTL1, NTSR2, PNISR, NPC1, VTA1, HSDL1,
AKR1B1, NEBL, ABCC12, HSPA14, GPD1L, ALDH5A1, DDX42, RAP2A, JAG1, CSTF2, MTRES1, PGAM4, COMMD7, CTRB1, SNX18, ZNF589, KAT7, LAP3, SLC30A6, ANKLE2, DNAH10, HIBADH, MMAA, SDCBP, JAK2,
FANCI, TMED3, ABCC11, SERPINB1, SLC25A18, SREBF1, TTC9C, ABCA9, SDR16C5, RABL3, UTP11, TRIM58, LSM7, LGALS9, XIAP, CCN2, NAGLU, KCNV2, LIPA, SNAPC4, OTULIN, PPP2R5A, PNP, OBSCN, ST13,
UTP3, WAC, CD302, TLE2, ARL6IP4, SPATA20, FREM2, SLC39A7, PPP1R11, PPFIA1, ART4, DNAJB6, ABHD12, MATN2, TAB1, HMGN4, IRS2, WARS2, ZNF160, DCAF11, HAAO, GABARAP, H1-3, CLIC4, FUCA1,
PLD3, ERP29, IL23R, PAK1, GGH, IPO5, ERCC5, IQGAP3, DENND10, SEPTIN7, TMA16, PCM1, NAPA, RHOC, SLC25A5, ENOSF1, SKA3, MAPK4, NFKB1, PXK, EIF3B, UNC79, GALK1, H4C9, FTL,
GUSB, ARL8B, TCEAL3, SLC39A5, XPNPEP1, PIWIL3, BPIFA1, RAB8B, RPL37A, CEACAM1, UQCR10, GNPDA2, ANXA8L1, DCAF6, TAF6, PTPN6, GNG5B, CCNYL1, ACP2, SHROOM2, CTHRC1, KRT13, LZIC, RPS16, ESYT2,
NSD3, CDC37, DNASE1, DNAJC17, MRPL55, STIM1, PSMA2, MTMR2, C1orf35, SLC37A3, NR1I3, UGT2A1, MRPL49, MRPL58, RPL7L1, U2AF1, UBE2I, LMAN2, MOCS3, UQCC5, MPRIP, DPYSL5, TM4SF20, CAMSAP2, GOLGA8Q,
DHFR, KANK2, CBL, CCDC43, STK25, AIM2, ACOT11, TARDBP, SLC43A2, PRRC1, PLOD2, UBXN4, ALDH9A1, VIPAS39, MICAL2, ZNF189, MYL12B, ZNF197, ADH7, IST1, MRE11, ZNF611, ZNF554, DACH1, MAPRE1,
SCGB1A1, BORCS7, RDX, MANF, TRIM4, BZW1, TBL1XR1, ZNF184, ERGIC1, KIF5B, EPM2AIP1, CALM3, CCDC25, NUP98, AIFM2, NHLRC3, IRGQ, H2BC10, PPP1CA, NME4, ATP11B, SLC12A5, PSPH, RDH10, KIT,
RPS6KB1, SPRYD4, TRMT1, RBFOX2, APOBEC3C, ZNF726, CALB1, ACO2, RIDA, SIPA1L3, SPTBN1, PUM1, HACL1, COLGALT1, CHMP4B, TCAF1, NUP133, TMEM50A, CHORDC1, FSAF1, BARD1, VPS26B, CBX2, ZMYND8, APOA2,
IARS1, CDK15, ERCC1, DHRS1, KIF1B, MAP1A, PCBP2, PRODH, MSANTD4, ZNF28, ORM1, GUF1, UFM1, NBN, PRDX4, TUBB2A, TMEM230, GIMAP1, USP48, PLAT, HSCB, MTURN, PLEKHD1, RPS7, WNK2,
STAB1, EIF2S1, PLEKHO2, PML, MSRB2, CHMP5, KLHDC8B, MYO1D, CLNS1A, HMGCL, FBXO25, SCG2, CD163, CCT5, ACSF2, COMTD1, NUDT21, TRIM38, DEPTOR, ODR4, GCA, CRTC3, POLR2I, PSTPIP2, FKBP3,
HSP90AA1, LOC100653515, GGCX, TSPO, TAF1, RAB35, LSM3, UBR2, CIAO2B, H2BC21, THAP12, WDR47, HSD17B12, RPL21, ADISSP, TIPE2, PDIA2, EML2, MT1H, CD9, SOD2, SPICE1, ZC3H6, MDH2, EIF4G2,
PRKAR2A, MED23, RBMS3, OMA1, HOOK3, DYM, HNRNPM, ASB9, ANKS1A, SRP14, CSNK1A1, COG8, STX4, CDC73, SHCBP1, LTA4H, SRSF9, SIRPA, RAB5B, GPR87, ERH, ZNF536, TCF25, INTS3, YWHAG,
ABCG2, H3C1, ME2, NHERF1, DMAC2L, ZNF83, UBR7, UGT2B11, UQCRB, DBT, RWDD1, HOXA7, CAMLG, DYSF, CSE1L, LYPLA2, STX3, TTLL7, PLXDC2, KM-PA-2, ZNF331, ZNF563, ITGA2, FABP5, PTCD1,
UVRAG, TCP10L2, MEIS2, GNAI1, SEPHS1, CFHR2, MT-ND4, PNPO, PURA, BCAT2, TAF10, PPP2R2A, PRKAG2, NRBP1, POP1, MTMR1, CENPV, RAB27B, ARHGEF40, MLKL, SPIRE1, MT-ATP6, PSMA3, PDXK, RPS5,
GOLM1, CTNNBL1, BTN3A1, ALG3, MMP23B, ATP1A1, PLG, NAMPT, ZNF620, ESF1, DR1, SPATA31A7, SLIT1, SOD3, C5orf34, OLFML3, RABGAP1, APOO, CYP2W1, EIF1AY, SOX15, BCKDHB, PHF21B, SEC31B, CCL18,
DOCK9, TBL3, ABL1, DDX52, FGR, TGFBR3, PRKG1, ARF3, VDAC3, ELOB, PRKCZ, ZNF713, PAK5, PGM5, PPP4R1, HIC1, HID1, MLEC, STX17, ELF2, KIF5C, QARS, MCU, NAGPA, PCCB,
AGPS, GALNT14, PLTP, IKBKG, CST6, SERPIND1, RPP30, RBM46, NSL1, CCDC169, C7, GOLIM4, MICOS10, DCTN5, MTMR6, ASL, NTPCR, CARS1, ARHGAP12, KIF4A, ABCC4, TFR2, KDM5A, MRPS2, RALY,
MMP19, NENF, SPG11, ZNF511, VPS26C, INPP4B, ALDH18A1, KPNA4, ITGB4, GOLM2, SLC25A4, DYNC2H1, LMTK2, FBL, H3C12, CTNNA1, AGA, NUP85, NDUFA2, BIN2, MPZL1, PPDPF, CKB, DAP3, C17orf75,
BRPF1, RAI1, CXXC1, RPL23, LGMN, NBAS, HDGFL3, TBXAS1, RBM15B, CAVIN3, MRPL33, OSBPL2, ADAM19, LUC7L2, SPIN2A, INPP4A, SSR2, TET2, HLTF, DDX3X, TMX1, NKX2-5, CDC5L, GM2A, IL18,
DTYMK, H4C15, HGH1, PBLD, GET1, ATP7B, GYPA, H4C3, MOB1B, LMNB2, FRG1, ZNF512, TRMT61A, ITGA4, TLE3, HNRNPR, EPCAM, KIAA1755, GNPAT, MZT1, DNAJB8, ZNF541, PLCD1, NPC2, PEDS1,
NLRC4, ENPP6, KCTD21, NIPSNAP3A, MMUT, FOXF2, RGPD2, BLTP3A, HCK, ARHGEF25, AQR, NUP205, ZSCAN29, UBE2V2, SLC25A10, KIF1A, PCLO, PAPSS1, APOB, PGK2, ANKRD20A1, TANGO2, RAB5A, ARSB, FOXO3,
RSPRY1, MED20, CPSF1, VPS39, N4BP1, TBX21, PRSS8, FAM217B, NAPB, NEURL4, ADD2, SNX27, GAP43, PLB1, PREPL, C1QB, MRPS24, DIP2A, PYCR3, MT1E, PPP1R1B, CRTC1, SERPINF1, HNRNPAB, TSSC4,
ZNF91, RPS20, ABCB1, COL6A1, SAFB, MCOLN3, VWA8, PSEN2, MRPL45, VTI1B, RTCB, THOC1, KRT73, KDM5D, VAC14, PCGF2, KRT2, SFTPB, PRKCI, ZNF845, NFATC2, RAB2A, DMXL2, MLLT6, GSTO1,
GTF3C4, ZNF470, CEBPZ, LAMA4, ZNF461, RAD50, TRIM45, SIGIRR, SH3D19, ZW10, TYMP, LETM1, KIF14, ZNF24, ARCN1, LBR, ALAD, UBL4A, DNHD1, DLG4, NUDT19, CLPTM1, DPYD, SLC26A9, LSG1,
GTF2IRD2, ZYG11B, TDP2, MGST2, TGM2, GPHN, TRIP12, RPL11, PFN3, RNPS1, SGIP1, DNAJB11, SDHC, GORASP2, ZNF816, HOXD4, PSMD1, TCERG1, H2BC15, ZNF236, MOGS, AOC2, AGO2, ADARB1, PROCR,
MAP4, PTRH2, FSCN1, COPZ2, SULT6B1, ZNF660, HLA-DRA, SRSF2, MICALL2, CPNE8, NUDT10, EHMT2, TXNL4A, CRP, PSMD4, GUCY2C, YTHDC2, SZRD1, PPP2R2D, MIF, SH3GL1, NDUFS3, MPC2, EDF1, NEK6,
SAMD4B, CAMK4, MND1, GADD45GIP1, ZNF860, ZNF75D, NFKBIL1, LRMDA, NT5C, MIMS1, SPINT2, LRSAM1, HPX, RPL9, FHIP1B, SORCS2, ERC1, TSPAN1, S100A6, ARID2, KIF23, SOAT2, ALG8, TRA2B, FBLIM1,
PSMD13, RPS24, AMT, PAPOLG, SERPINB10, PDGFRA, SYNE1, MSH2, FLOT1, NUMB, MRGBP, GCG, SPTLC3, PTK2, GUCY1B1, RBM22, TPBG, NVL, OBP2B, STARD5, ARRB1, H2BC9, PUM3, ASAP2, UFSP2,
CCL15-CCL14, MEIS3, ILK, PPM1G, DAG1, PPP1R14B, H2BC14, CILK1, COA6, DPAGT1, DEPDC1, SCAMP2, ZC3HAV1L, INTS11, ZNF606, PRPF6, SUCLG2, SEC63, HIBCH, SSBP1, THYN1, PDHX, RRAS, PLOD1, UBC,
CYBB, DDX23, MYH9, ISCA2, MVD, MYO1A, ABLIM1, C4orf33, ARB2A, NUP155, SHPK, HSPA12B, PQBP1, ACBD6, GEN1, HUWE1, STAMBP, MRPS18A, TRIP6, ACBD5, FBXO2, EIF1B, NHEJ1, TJP1, DCTN2,
STX12, NSUN5, ACSL5, GJA8, SUMF2, FCF1, ALPP, TMSB15A, UFC1, DROSHA, DDX20, HPS4, PRUNE2, CNPY2, NUP210, SIAE, RAF1, ZNF687, RSKR, AFAP1L1, NCK2, STRBP, PTPRC, STAT3, LARP1,
KRABD5, LGALS9C, BTD, FBN3, CASK, NWD2, ARHGDIB, JPH2, TMEM179B, GATC, PTMA, AFAP1, DACT3, NUDT4, F5H697, PLGRKT, NUBPL, DNAJC10, TBC1D9B, TUBB, MTCL2, TECR, PITHD1, OSTF1, TOM1L2,
TELO2, CGB8, ATP5ME, PLBD2, PRPF4, COMMD8, OR4P4, ACTR3B, STK17A, HMX1, AGMAT, SSH3, TOMM20, H4C6, ISOC1, NUDCD1, SERPINB2, ZNF7, GEMIN5, PSPC1, PIP4K2B, PICALM, SERPINA6, MOB4, ZNF335,
VCAM1, CDH15, DHX36, GINS2, HIGD2A, GIT1, ZC3H11A, NDUFA13, RNF114, RPN2, PPIH, CDH1, DLG2, KIAA1217, DIS3, KCNAB2, VDAC1, BIN1, NUP43, OLA1, HOXB4, SCARB1, PLEKHF1, NFRKB, MAPK3,
MEPE, LMOD2, VAT1L, CADPS, AMDHD2, ZNF34, BRI3BP, KRT71, LAMTOR3, MAD1L1, ANTXR1, PCNP, ULK2, LHB, APLNR, MFAP5, IFIT5, BRF1, UGT2B4, MRPL1, DLX2, LAMB1, RPL22, EML6, NUDT16L1,
TCEANC2, DIPK2A, ADAMTS2, CSHL1, ANKMY2, VBP1, ASAH2B, NUP54, KLHL30, ACOT1, FMNL3, LZTS2, KIFC1, FAHD1, SEMA4B, QRICH1, H2AC1, FLNB, HSPBAP1, PTGDS, LAMC2, RPSA2, H2BC11, KRT33B, SUGP1,
CTR9, CFAP52, ITSN2, GPC4, ZNF384, GNPNAT1, FKBP4, RBBP4, PSMD7, CFHR3, ZNF346, F2, CDKN2AIP, UBAP2L, CARMIL1, MPHOSPH9, SERPINA5, RSF1, CGNL1, RINT1, PTBP1, KIF2A, PLVAP, EIF4G3, DDX39B,
ZC3H7A, ARFIP2, GOSR2, RSPH10B2, TBC1D23, HOOK2, PCBP1, POTEI, CENPM, IFT172, STC2, NDUFA8, GALNT6, PSMA6, FKBP5, RPS2, CPNE9, TBC1D13, ROCK1, GTF2I, SVOPL, RAB6B, HDGF, UNC5B, ALDH1L2,
VPS13B, NOC2L, STIL, FKBP1A, MED10, COPS3, GTF2H2C, MYG1, DYRK4, KHSRP, GOLT1B, MTR, ZNF485, HM13, PTPN21, PPME1, SRRM2, DTNB, TRAF7, C1R, MYOCD, HOXC8, MON2, MYH7, DIDO1,
CTCFL, ZKSCAN7, FANCB, GALNT16, NARF, STAG3, KIAA2013, SF3B1, ELAC2, TRIM74, PLBD1, PRPF40B, EVI5, ACE2, PLIN2, ECHDC3, TTC8, TRMT1L, ATP6V1A, GALC, PRKCD, MCM5, JAM3, POFUT4, DOCK1,
ARSL, PSMB9, GRHL3, PIP5K1C, SPRR1A, TTC4, NDUFS1, DIS3L2, GNA13, KLC1, ADNP, PSMB7, MPP1, CS, ULK1, DAB1, NOMO2, FGD1, TLR7, MMP24, BSG, ITGA3, WDR70, EIF3CL, ANP32D,
ZNF300, AP3B2, TADA1, NSUN2, FAM161A, B3GNT3, GOLGA3, SPCS2, SHOC2, GAREM1, NT5DC1, MESD, H2AZ1, SCRIB, SUCLA2, MRPL50, C8G, PFKM, CCNC, ITM2C, ZNF844, ORC2, FHAD1, GBF1, PUDP,
MED1, RETSAT, ITPKB, ATL1, RBMX, XYLB, STAP2, IGF1R, ANXA11, KDELR3, ARL2BP, APOOL, ADA, CBFB, COL1A1, HOXB5, ACAA2, AP2B1, ANXA13, AMPH, ZBED1, ZNF701, TMED2, RRAGD, CD59,
ITGAM, ZNF808, ITGAV, MOXD1, UPF3B, PDZD9, ABHD14B, PDIA4, COX7A2, HOXB9, CEP55, MLF2, PTGIS, CSNK1A1L, HNMT, KLHL9, HEBP2, OAS3, ANKRA2, USP11, IFI16, DST, THUMPD3, ARHGAP31, DSTN,
SEPTIN2, HLA-DQB1, SEL1L, CCDC175, FBXO43, HSPB7, RPS3A, UNK, ANKRD30A, ARHGAP22, RAPGEF5, DLAT, MUC1, TMED10, NUDT9, DMAP1, NDUFV3, YES1, FECH, GGA1, HOXD12, EBI3, RBM25, FAM120A2P, MAB21L1,
NOS1, MTARC2, WDR7, ACTR1A, ECHDC2, CREM, RNF213, HNRNPCL1, CELA3B, ZNF592, HYI, PPID, RPS6KA4, KRT80, PAPOLB, CMSS1, PLCG1, FGF13, RBP2, BRSK2, COPA, DHX37, DERL2, FNTA, GHRL,
CSNK2A2, FAM107B, NIP7, MMS19, GPA33, ITGA6, ATP8A1, CUX2, ZNF239, GDPD1, ATAD3A, LMF2, MGAT2, LDHAL6A, SERPINA4, LACTB, COL9A3, MAP3K9, RPL5, EGFL7, CPSF7, CAPNS1, UPF1, RPL34, SULT1A1,
HBB, SLC32A1, RPS4X, KCNQ2, MAPRE3, CRBN, TSNAX, JAKMIP3, CCDC181, RALA, TMEM236, CHMP2A, PITPNB, TALDO1, ATP5PO, CTSH, MRPL47, CCT6B, SORBS3, DDRGK1, HOXA5, PEX19, ANXA8, BCLAF1, FGFR1,
GUK1, NUDT6, ASPH, FXR1, MSH6, RPL10L, ZNF442, HLA-E, EMILIN1, DFFA, TBCB, CHAF1A, H2BC1, OTC, ALKBH4, PRR25, KTN1, FBXO22, APMAP, PSMD11, FBXO4, RCHY1, RPN1, NEB, RBM42,
PLEKHA2, MRPL28, NOL7, MT-CO1, IFITM1, AP1G2, TRAPPC6B, SP3, PDCD11, SLC25A3, CBLL1, BTNL8, CAMK2G, CGB2, CRAT, RBM27, SLC26A4, RIT1, SASH1, KRT18, EXOC5, CLIC6, HOATZ, STMN3, FADD,
ZNF493, FMC1, UGDH, NOL6, CAPN5, SERPINE2, GOLGA8F, RBKS, MXRA5, MTMR9, ADCK1, MAT2B, MICALL1, TPPP, LPCAT2, SLIRP, NUFIP2, LRIG1, WBP2, CLPX, SAP130, RRBP1, NELFB, EFHD2, ITGA8,
LRRC7, PSMC2, SF3B5, SLC23A1, PIP4K2A, CBLB, PDS5A, TCN1, FKBP1C, APH1A, H2AC21, HEATR5B, UBE2E1, TLK2, COQ7, PFKL, DHRS7, BSN, ATF1, GULP1, QTRT1, PABPC1L2B, GTF2E2, EXOC1, IL1RAP,
ARHGEF7, TEP1, ZNF100, SARM1, HSPA8, PRDX3, CD34, RAD21L1, SPECC1L, AGXT, TSPAN31, ST6GALNAC6, GIPC1, IGDCC4, SRPK2, MRPL2, ADAR, CALD1, SERPINB9, NETO1, CRYBG2, ZMYM4, KLB, PRXL2B, TPM2,
PROM1, TIPRL, GP2, LAMC3, LAMTOR5, TMEM147, RBM12, FOXF1, RPS10, BGN, KRT82, YRDC, ROR2, AAAS, KLK6, PDE3A, L3HYPDH, LRRC59, ACAD10, UBE2R2, SELENBP1, CLEC3B, BABAM1, TM9SF2, AGR3,
ACTG2, SRP19, DPT, RBP1, EIF3I, SAE1, IL7R, SMARCA4, MRPL3, TIMM23B, H3-3B, GLB1L, PEX14, ABCB11, GAL, IGF2R, SCGB3A2, PPP3CA, TNPO3, CNDP2, TCIRG1, FKBP14, MYL3, COIL, TAF7,
ALG6, CTDSP1, MYO5A, TOR1AIP1, ELN, RFC1, FNIP2, DPP4, SPOPL, BLOC1S1, OXCT1, DYNLL1, NAB2, REEP6, COQ10B, YBX3, SETDB1, POGLUT1, DNAJB2, NDUFS4, KHDRBS3, CAMTA2, CYFIP2, ABCD4, GFRA1,
APP, NUDT2, RMP64, RABGAP1L, PABPC1L, HMGA2, TANC2, PPP1R16A, REV1, SCPEP1, TPMT, RPS14, GDI1, PPIB, PKNOX1, MAB21L2, GLS, MAP2K7, CMTM7, NTHL1, FAM3C, IL6ST, NELFA, FBXO39, TMF1,
POGZ, FSTL3, INPP5A, TIMM9, NAA16, SFT2D2, COPZ1, TMEM86B, CREB3L4, PEX1, NOMO1, PSMB10, NDUFB8, IDUA, CLEC18A, ATP1B3, PRSS1, RAI14, CCNY, ABHD6, ZNF185, ACSF3, KRT6A, CRYL1, MSH5,
AIFM1, TPM1, DDX18, SH3BGRL, LY6H, H2AC4, EPHA7, LAMP2, RPL26, TUBB4A, LTBP1, SPTBN5, OFD1, MPPE1, MRPL43, UQCRFS1, CTPS1, RABL6, TMEM98, PTPRA, LRCH4, MLYCD, ELP4, NDRG4, GFM1,
MTFP1, SRMS, MRPL14, ALPG, COL4A5, ALDH7A1, ARFGEF2, APOBEC3G, PLXND1, APOC3, KNG1, PACS1, SH3BP5, TSPAN6, SMPD1, PSMD12, HNRNPD, CDK7, MORC3, TRO, ZNF45, SPR, ZNF85, DDOST, SMARCA1,
NCF4, C1orf226, PTPN11, TRAPPC3, TMEM221, MT-CO2, SNURF, DHTKD1, H2AX, COQ6, EMP2, CSNK1E, GLRX, EPHA4, SNX15, PHGDH, DCC, RPS18

Gene list: Gut
